Organism: Xenopus laevis
Source: Gene Ontology annotations
Aspect: molecular function
Evidence codes: IEA electronic annotation

Genes annotated directly (1):
- lias.S (lipoic acid synthetase S homeolog): enables, IEA

GO term: lipoate synthase activity
Catalysis of the reaction: [[Fe-S] cluster scaffold protein carrying a second [4Fe-4S]2+ cluster] + N(6)-octanoyl-L-lysyl-[protein] + 2 oxidized [2Fe-2S]-[ferredoxin] + 2 S-adenosyl-L-methionine + 4 H+ = [[Fe-S] cluster scaffold protein] + N(6)-[(R)-dihydrolipoyl]-L-lysyl-[protein] + 4 Fe3+ + 2 hydrogen sulfide + 2 5'-deoxyadenosine + 2 L-methionine + 2 reduced [2Fe-2S]-[ferredoxin].
Identifier: GO:0016992
Synonyms: lipoic acid synthase
Parent terms: is a sulfurtransferase activity
